Disease: Acute Traumatic Coagulopathy
Species: Homo sapiens
Database: Rat Genome Database disease ontology annotations
Description: A disorder characterized by procoagulant substances entering the general circulation causing a systemic thrombotic process. The activation of the clotting mechanism arises from physical trauma.
Identifier: DOID:9002314
Synonyms: ACOTS; acute coagulopathy of trauma-shock; ATC; Coagulopathy of trauma; COT; trauma-induced coagulopathy
Parent terms: is a disseminated intravascular coagulation
Evidence codes: ISO sequence orthology

Genes annotated directly (1):
- PLAT (plasminogen activator, tissue type): ISO PMID:25676919 | treatment, ISO PMID:25325345
